Organism: Mus musculus
Source: Mouse Genome Informatics, Mammalian Phenotype annotations of single-gene genotypes

Genes whose perturbation gives this phenotype (4):
- Arhgap11a (Rho GTPase activating protein 11A): Arhgap11a<em2(ARHGAP11B)Wbh>/Arhgap11a<+> PMID:33938018
- Nfix (nuclear factor I/X): Nfix<tm1.1Rmg>/Nfix<+> PMID:30503862
- Spock3 (sparc/osteonectin, cwcv and kazal-like domains proteoglycan 3): Spock3<Tg(lacZ)78-8Tyama>/Spock3<Tg(lacZ)78-8Tyama> PMID:25138526
- Wdfy3 (WD repeat and FYVE domain containing 3): Wdfy3<disc>/Wdfy3<disc> PMID:25198012

Further genes annotated to more specific terms (1):
Nr2f1

Phenotype: increased neocortex size
greater than average size of the neocortex
Identifier: MP:0020067
Parent terms: is a abnormal neocortex size
Child terms with annotated genes: increased neocortex volume (1)
